Structure: ABplaaapa
Species: Caenorhabditis elegans
Database: Alliance of Genome Resources curated wild-type expression
Description: embryonic cell
Identifier: WBbt:0006680
Parent terms: is a embryonic cell

Genes expressed here (5):
- egl-18 (Putative transcription factor egl-18): (Nematoda Life Stage, in situ reporter) PMID:11532911
- hlh-2 (Helix-loop-helix protein hlh-2): (Nematoda Life Stage, immunohistochemistry) PMID:9187144
- elt-6 (Transcription factor elt-6): (Nematoda Life Stage, in situ reporter) PMID:11532911
- ten-1 (EGF-like domain-containing protein;Teneurin-1;Tox-GHH domain-containing protein): (Nematoda Life Stage, in situ reporter) PMID:15936327
- pes-1 (Forkhead box protein pes-1): (Nematoda Life Stage, in situ reporter) PMID:8162851
